GO term: U4/U6 snRNP
Species: Gallus gallus
Database: Gene Ontology annotations
Description: A ribonucleoprotein complex that contains the extensively base paired small nuclear RNAs U4 and U6, a heptameric ring of Sm proteins associated with U4, the Lsm2-8 heptameric ring complex associated with U6, as well as several proteins that are unique to the U4 snRNP or U6 snRNPs, some of which remain associated with the U4/U6 snRNA both while the U4 snRNP is free or assembled into a series of spliceosomal complexes.
Identifier: GO:0071001
Parent terms: is a spliceosomal snRNP complex
Aspect: cellular component
Evidence codes: IEA electronic annotation

Genes annotated directly (3):
- PPIH (peptidylprolyl isomerase H): part of, IEA
- PRPF4 (pre-mRNA processing factor 4): part of, IEA
- SART3 (squamous cell carcinoma antigen recognized by T-cells 3): colocalizes with, IEA
